Organism: Macaca mulatta
Source: Gene Ontology annotations
Aspect: biological process
Evidence codes: IBA biological aspect of ancestor; IEA electronic annotation

Genes annotated directly (1):
- AKR1A1 (aldo-keto reductase family 1 member A1): involved in, IEA

Genes annotated directly: involved in, IBA (4):
ALDH1A3, ALDH1B1, ALDH1A1, ALDH1A2

Further genes annotated to more specific terms (10):
- PARK7 (Parkinsonism associated deglycase)
- AGXT (alanine--glyoxylate aminotransferase)
- PNKD (PNKD metallo-beta-lactamase domain containing)
- ADH4 (alcohol dehydrogenase 4 (class II), pi polypeptide)
- ADH5 (alcohol dehydrogenase 5 (class III), chi polypeptide)
- AGXT2 (alanine--glyoxylate aminotransferase 2)
- ESD (esterase D)
- HAGHL (hydroxyacylglutathione hydrolase like)
- HAGH (hydroxyacylglutathione hydrolase)
- GATD1 (glutamine amidotransferase class 1 domain containing 1)

GO term: aldehyde catabolic process
The chemical reactions and pathways resulting in the breakdown of aldehydes, any organic compound with the formula R-CH=O.
Identifier: GO:0046185
Synonyms: aldehyde breakdown; aldehyde catabolism; aldehyde degradation
Parent terms: is a aldehyde metabolic process; is a catabolic process
Child terms with annotated genes: glyoxylate catabolic process (2); formaldehyde catabolic process (3); methylglyoxal catabolic process (5)
